Organism: Homo sapiens
Source: Harmonizome dataset GeneRIF Biological Term Annotations
Set type: biological term
Association: gene-biological term associations from literature-supported statements describing functions of genes
Measurement: association by literature curation

Genes (13):
RNF4, RS1, THRB, SP110, SLC1A1, RSF1, VEGFA, HNRNPC, ASGR1, TRIM5, PRPH2, P2RX4, CHAF1A

Set: spacing
